Organism: Homo sapiens
Source: TFLink, small- and large-scale evidence (part 5 of 5)

Targets, continued:
PCED1A, TP53TG5, DUSP28, LRRC52, GSN, IQGAP3, USP19, DCUN1D3, PCDHGB1, SGPL1, PIGY, BLTP3A, PIGH, NAA25, LTBP2, GPNMB, PLCB2, NOSTRIN, NAGK, HES2, NDUFA3, MTMR3, CCDC17, LAMP5, ACOX3,
EML3, PRIMPOL, MYL12A, PIK3CB, CADPS2, FBXO43, PCDHGA1, ZNF491, UVRAG, NOPCHAP1, FBH1, DLEU7, SUMO1, MTRFR, RAB42, SLC51B, PPP6R3, CD69, TRA2A, COL9A3, PNP, ZNF555, TUBB6, PAX6, CILP,
KIF1A, EXOC5, REV1, TRAJ52, SPATA33, ADK, SYNDIG1, IGLV3-16, CCDC43, ISL1, DROSHA, CES3, ADGRF1, SEMA6C, ZNF285, ZNF467, LCN2, CCDC138, C2orf68, MRTFB, CAND2, MRPL36, ANXA11, RAPGEF3, ADRA2C,
RSL1D1, RIPPLY2, LIN37, XPO5, ITGBL1, SEC24B, TBPL2, RARB, B3GALT6, LAMP1, TRAJ54, PPP1R11, MORC3, SPATA7, KHDC1, HAVCR1, KYNU, SLC71A3P, SLC30A4, EYA4, DPP9, ZBTB44, TRPV1, AKR1C3, LPO,
ZNF568, RBBP7, ITGB1BP2, SYPL1, CFAP61, DNAJA4, HRCT1, PEX26, RIMS3, TMPRSS7, ETFRF1, SLC17A7, EIF2AK4, CCDC190, C3orf38, GIPR, CPQ, RTN3, DHRS2, NADSYN1, CFAP52, STK32A, CNN1, VKORC1, EOMES,
FN3KRP, CARD9, RAMP1, DRC11, PFDN5, IPO5, MX2, RLIG1, FBLN2, YJEFN3, WDR70, FAM149B1, TSC1, EXT1, YIPF7, SP5, COG2, NTNG1, TWNK, TRIM22, COQ5, NAA20, ATP8A1, BAG3, SPTBN1,
CASK, C11orf97, FLYWCH1, NRGN, PRMT3, CAMK1D, SLC5A2, KATNA1, RSAD1, STK35, PLAT, RDH10, STXBP5L, CLCN5, CNP, ZFPM1, XRRA1, ATP5MF-PTCD1, RMC1, PLA2R1, RPL8, RASSF1, GALNT15, HSPA6, FOXL2NB,
CSTA, CHD3, TRIT1, PNMA8A, LNX2, OR52B2, YKT6, GFUS, IGFBP7, RNF220, PTK6, RARRES1, GTF2IRD2B, CLIC4, UBE2F, KLHL31, ZNF664, SCD5, CFAP95, KIF1B, ATP8B2, TTC1, GPR55, TAF2, SOWAHB,
SLC1A5, PROKR2, PRTG, ZNF347, SUGCT, CACYBP, FIRRM, C22orf23, HMGXB4, GPR148, PDE4B, VTA1, FRMPD2, NEFL, INPP5E, DOCK1, EGLN3, ADGRF4, FAM218A, SLC35B2, RNASE12, NAP1L3, CENPQ, CPNE4, SLC66A1,
SKIDA1, HPDL, LGALS4, MAP3K8, GSTCD, IPO13, ATF4, ZNF37A, KMT2B, FOXB2, CENPO, ZBED8, SLC9A8, MYOCOS, JPH4, SQLE, ZGRF1, C1orf105, CCDC28B, VCF2, FAM133B, CLDN18, KCTD19, KLHL6, CSPG4,
ITIH5, PAM, SEC23A, ATP7A, DAP, CTSD, TEX29, TFPT, METTL14, PCED1B, CPSF7, SLC25A37, RAB23, TSHR, ANKRD52, MCM8, TSSC4, RGS4, SOCS6, IGLV10-54, TM9SF4, PMF1, ANTKMT, TEPSIN, INSYN2B,
TPD52L1, FAM193B, SLC17A5, GPR20, NENF, CCL2, CHKA, ZNF565, RPS6, CREM, PM20D2, KNTC1, UCP1, NECAB2, FBXO27, DUSP8, CCDC12, NEU3, AJUBA, SERPINA11, ZNF77, CRY1, ODR4, IHH, PIGU,
MRPL35, SLIT2, ANKRD33B, CLN8, PLEKHG6, DDIT4, SEC16A, ECD, EFCAB7, DDX41, ZNF789, ZNF511-PRAP1, ARRDC3, CEP350, ATAD3B, FAHD1, SLC35A5, HOXA9, ZNF695, SELENOM, MIOS, AHCY, RPL35A, EMC7, ZNF512,
KIFC3, SLC12A2, IGLL1, RNF121, MRPL16, GRPEL2, MDFI, SCGN, KCNH3, ADAMTS19, ATG9A, GUK1, CIMAP3, TRIM13, TTC27, HSDL1, EMG1, HLF, HSPE1, FRMD4A, SHC3, TSPAN10, HPS3, MTG1, TMEM170A,
RIDA, CXCL8, HIBADH, C2CD4C, SUPT16H, LIX1L, RTEL1-TNFRSF6B, COX15, TGIF2, CELF4, USP30, HNRNPUL1, PPP1R12A, PIK3CD, PCIF1, EPHB3, BID, BZW1, CD244, PDIA6, ROBO3, IL12RB1, PARN, SPMIP2, UQCRC1,
CAD, HDDC3, TRMT1L, PRPF39, FAR1, CNOT8, MACROD2, PRMT7, RTL9, EPOR, SERBP1, NHLRC2, DHRS3, NEUROG1, GON4L, DECR2, VPS26C, STIM1, HNRNPF, RNH1, CASTOR3P, UTP3, SPSB4, PITPNC1, CYP51A1,
MYO10, KLC2, RAB40B, STK33, ATPSCKMT, PTCD3, JPT2, EIF3J, SLITRK5, CHMP7, RHD, GORAB, DHRS4, CCDC50, PLEK, RNF40, RPAP1, CACNG6, UBLCP1, PKP2, COG8, UPK3A, GPR157, YJU2, MAGED2,
PTGES, CXCR6, FGD1, ZNF343, PDXDC1, MFAP1, DENND6A, CXCR4, SUMF2, HES4, RPS25, SLC39A7, KPNB1, RPL7L1, BIRC6, PRIM2, FAM234B, MSANTD2, KLF2, TMEM121B, MAU2, SLC10A4, PPP5D1P, SEH1L, LRRC27,
FOXQ1, RIMBP3C, BICD2, ESS2, SLC9A5, ATP6V0B, ARPC5L, AGO1, SUMO3, NKTR, KLB, BTBD7, PRDM8, MYT1, HBQ1, RPRM, C2, CMIP, TLE6, PRKCZ, ZFP62, GAB2, IRX6, CFAP97, MTNR1A,
PSMB1, ARHGAP9, PADI2, DNAH5, RYR1, CASC3, FAM234A, TMEM100, COBLL1, SLC27A2, NECTIN4, IER3IP1, OSGIN1, ACAT1, MYO9A, VAC14, RPL7, TMEM79, UPF2, PBK, RAB37, THOC5, SLC38A5, SMIM5, PAX5,
RAB11FIP2, ACTN3, CDH3, FHL3, CDC42EP4, MRM3, ZNF599, GOT2, CDC6, DDX11, ARHGAP1, ZNF165, SLFN12, EFCAB5, LAPTM4B, ISOC2, RALGAPA1, H2BC5, EPC1, CDC42SE2, FZD3, ATRNL1, ICAM3, RAB6D, DLX2,
ERP29, ZAR1L, ZNF169, NOL3, CXCL11, VPS4B, TANK, ZNF321P, MT-ND3, MEF2B, GMCL1, NFYA, OSBPL6, ZNF341, PRPF4, TMED2, SPIN3, TOMM40L, TDRD3, TMEM18, CELF2, DTX3L, TMEM132B, APPBP2, USP32,
ACO1, PRR5L, MAGT1, LRRC8D, CHADL, CAMK2G, RNASE6, SMIM30, HBZ, GRK6, MTUS1, AKAP12, SFXN2, DYNC2I2, BACE2, SEC11A, CHPT1, CBLC, TAF9, POLD1, NOD1, TCEAL1, SLC15A4, KIFC1, TMEM92,
REN, SEMA3E, SMARCC1, EDC3, ZNF623, CHRM5, BCAS4, AHSG, RANBP10, MRPL49, OR52B6, PCMTD1, MTFP1, G6PC1, USP24, SMOC2, TBKBP1, S100A1, SPATS2L, ZBTB7B, ZNF12, LAMTOR3, CXCL5, LLGL2, BHLHE40,
SLC49A3, PITRM1, CARTPT, OPRL1, AGT, ZDHHC22, PNKD, CHST15, VIPAS39, SETD3, RBM28, RASSF3, CACNB3, ZNF785, NUDCD2, LHFPL5, H2AJ, EXOSC3, LLPH, C12orf60, AK1, SDK2, TGIF2-RAB5IF, KCTD20, NBPF12,
CLDN23, MYORG, FAM229B, EPO, NEU4, PRM1, CCDC59, ALKBH4, DEF6, TRUB2, SLC2A5, AQP10, IQGAP2, HIGD2A, SMIM39, ECEL1, NDUFB2, EIF5A2, SLC67A1, MCPH1, VPS72, EFNB2, SLC2A6, TMEM200A, TMEM248,
PEX11B, CDC25C, SLC26A5, MRPL10, YAF2, ALK, GSE1, ZNF518B, RPS10-NUDT3, TMX1, HMGCS2, UQCC6, MMP16, EID2, RHCG, PILRA, SCN4B, MIA3, SMCO4, NUP160, DBF4B, WDTC1, CORO7-PAM16, DAGLB, XPO7,
RELCH, RNASEK-C17orf49, TFPI2, PALM2AKAP2, SF3B2, HOXD11, RABGAP1, BCDIN3D, RNF111, TMEM201, MFNG, NKX2-6, SLAMF1, RAB4B, ABCE1, LIFR, ATP6V0A4, PHC3, ENKD1, ZNF471, FHIP1A, CSNK1A1, TCP1, SMYD3, MTRF1L,
DCTPP1, CACFD1, DEPTOR, PCYT2, PHTF1, SLC68A1, PTPN6, CFDP1, SERPINA7, MLF1, PIH1D1, LRP5L, TAF1D, MED15, STRN3, CHERP, ARHGAP24, ALDH1L2, ALKBH1, CTU1, IGLV3-27, SLC2A4RG, COX19, LRRC40, LYRM7,
TMEM68, GBX1, G3BP1, TMEM200B, TRAJ49, FBXO10, TOMM6, RPTOR, POLR2I, ZNF510, PARD6B, SCYL2, TIMM9, IL10, C21orf58, UTP15, LINS1, RAP1GDS1, ZNF442, EIF1AX, MUC3A, RAI2, CCDC175, GASK1A, PET117,
ZNF576, HRH1, H2AZ2, HSPB2-C11orf52, NCBP3, EML5, PHB1, PREPL, ZNF74, CPN2, PCNP, RNASE7, COQ4, ZCCHC7, CTTNBP2NL, FBXO2, NKG7, CEP55, FCMR, OTUD7A, APAF1, DERL3, HDAC11, CWC22, TMEM45B,
HEMK2, RPL38, LMNB1, CNOT6, ZNF804B, TLE4, MAF1, FAM47E, BNIP3, HPGD, BPIFB2, TIGD5, SLC44A1, DCAF10, POLRMT, ATP6V1E2, LYSMD2, LINC02961, DHX30, ALPL, VPS16, RHOBTB2, HIBCH, H2BC12, SEC61A1,
NBPF15, SERPINA1, DUSP21, SNX11, WIPI2, TEX12, FUT8, ORC3, CYB5R5, RUFY4, HEPACAM2, IQCK, SLC22A3, VIL1, CCDC40, LRRC71, WDR81, TGFBR3, TSPAN15, MAN2B1, MCRIP1, ZNF615, DMBX1, CD38, RREB1,
RPH3A, YWHAZ, RNF135, RAB5IF, SOSTDC1, NT5C3A, MUC13, ROGDI, VDAC2, ATP5F1D, FARP2, EIF2A, CALY, SH3BP1, AKNAD1, RORA, GPR17, ANKRD60, FGD3, LRCH1, ZNF441, SSC5D, TTC32, ESPNL, PRDX4,
UNC13D, PIGV, AGO4, SSR4, PEPD, PMP22, CCDC159, TIE1, FAM81A, ANGPTL1, ARHGAP33, RAB26, ITLN1, DCAF16, RABAC1, ODC1, WDR83OS, RAB38, CES4A, GDPD1, ZNF266, PSMD9, NSFL1C, KBTBD4, SYTL1,
KRT23, NXN, UQCC1, RPL39, SMG9, GRWD1, SETMAR, SPTAN1, NSD2, ADAMTS15, TFEB, GJD2, INO80D, ANKRD12, POMGNT2, SSTR3, SMARCC2, WDFY2, ZC3H7A, WHR1, ASB1, HOXA6, AMDHD2, RGS9, EPHA2,
FAIM, ELOVL2, TMA7, PCDH10, CNPY1, XKRX, SESN3, TOLLIP, C10orf105, PIGP, ATAD2B, STX6, ASCC1, BRD7, PLEKHN1, MPHOSPH8, NDUFA5, MICALL1, IGLV4-60, PFKFB4, NOSIP, LRRC75B, FAM193A, SETD4, TRIM17,
TNRC6C, TCAF1, FASTKD2, CNPY3, C6orf62, REPIN1, ERC2, CFAP58, SLAMF7, SIK3, DNAH10OS, ARPC1B, HMGB2, TMEM63B, UBR3, SLAMF6, TAB2, CA5A, CAVIN2, TENT5C, PSTPIP1, EIF2AK1, VEZT, SGTB, MFSD6,
LIN9, RELN, PLEKHA4, B3GNT7, NATD1, DET1, FBXL9P, ACAD9, BFSP1, TCTN2, TRAJ28, FBXL4, RNASE1, CNTN2, FOXH1, S100Z, TNNT1, TRNP1, KIAA0586, COPS9, ELL3, NXT1, ING3, KIZ, HNRNPH2,
C3AR1, GPSM3, SGO1, SLC30A1, IFT20, EFCAB11, OAS2, COL23A1, GRK3, USP25, PSG6, PDE4DIP, EXOC3L4, ZBTB40, VRK1, NCKAP5, OCA2, NANOS1, RNF168, PHLDA3, GFOD1, INPP5K, CCL15-CCL14, ZPBP2, RTL8A,
PLAAT5, FZD8, ATP6V1H, TPX2, NR1D1, ZNF335, RRAGD, VOPP1, FOXI3, TAF1C, C11orf71, RPS6KL1, UBASH3A, PDGFRA, XBP1, C2orf76, CELF3, KLHL24, SIRPA, SEPHS1, NPPB, C21orf91, OSBPL1A, FAABTP, DOK1,
SLC12A9, SPINK2, SIRT4, EHBP1, IGLV9-49, FAM110B, KLRK1, CLHC1, UNC5B, RFPL3, EN1, B4GALT6, ZC3H8, TEKTIP1, MMD, ATG7, C5AR1, ANKRD1, SDHAF3, HAUS3, DDX60, LRRC47, RHOT1, CDH15, FSCN2,
INTS3, TNFAIP3, N4BP2L1, SLC43A1, MUC2, GDI2, MPC1, PDF, IRX2-DT, PLXDC2, CHODL, GPC1, FYCO1, F11R, HMG20B, GAR1, FBL, MAN2A2, GRSF1, ST6GALNAC4, RMND5B, PGPEP1L, RAG2, CMBL, GYG2,
JPH2, SEMA7A, POLE4, SMIM29, PTCD1, LRIF1, PRAF2, MYO18B, ZNF44, PTRH2, CDK11B, ZNF674, AK8, SOCS1, PDSS2, PPP1R3B, FZD10, PAFAH1B2, FRS3, COX20, BCHE, DGKB, TRIM5, SPINT1, ALDH5A1,
TNRC6B, RBBP5, BUD13, GRIN2C, CHIA, CIMAP1A, NCOA2, VPS18, TRAJ11, ZNF597, LBR, NFATC2IP, YBX1, SYNM, FEN1, MBD1, DNAJC9, NTF3, RTN2, REXO1, CDNF, MZT1, TTC22, OR13J1, BPGM,
PCSK5, CAMSAP1, CHRNB1, KANSL1L, NKD1, ACYP1, CHST8, LEMD2, RNF19A, PHF1, GPT, NOP14, MT1X, LGR4, PCDHGC5, CORO2B, DRD2, PANK2, ITGAX, EXOC3L1, TMEM165, C12orf57, HEXIM2, FBXO7, BCAT2,
AVPR2, MT1G, STX16, PHAF1, ERMAP, NAMPT, ZNF317, ATP11C, GMNN, PSCA, CD164, SLC9A6, LPP, C14orf132, FKSG62, SLC26A9, PSMD2, CCDC167, LRFN3, MCM9, CYB5D1, RFX7, TMSB4X, SLC25A22, PRMT6,
TBCC, URM1, KRTAP5-9, KRTAP10-5, ACP2, PIWIL4, IFTAP, CANT1, PRUNE1, HNMT, ZNF263, DENND10, LYRM2, TNS3, GATM, XDH, ZCCHC12, SLC13A4, H2AC11, CYC1, LMBRD1, MRPS17, SNX25, CCN2, ENTPD2,
FAM161A, ITGA2B, PTP4A1, HBS1L, PDCL, C1GALT1C1, PACSIN2, TNC, MAPK9, FREY1, LIPE, FAM174A, TTC29, PRR15L, WNT16, ZNF493, NKX3-1, DMXL2, WWC3, SFTA3, ALKBH6, ANKRD40CL, COL14A1, GALNTL5, EFHD1,
DIS3L2, RPL35, EPN3, MED31, DIO1, RPL7A, GPX1, UQCR10, DNAAF5, FBXO33, TMED4, ZCCHC9, GJA4, MRPL28, ORC1, CNBP, DPEP1, SLC66A1LP, PLPPR3, EBPL, CD82, ANXA13, ARHGEF7, GPRIN2, GAD1,
NRIP1, ME2, TNNI2, CLSPN, IGLJ1, TPD52L2, FAM114A2, KRABD3, XPO6, ABCG5, BST1, SGK2, C3orf85, DHX33, GTF2I, ENOPH1, TECPR2, NEK8, C1QTNF12, SENP5, HMX2, AEBP2, POLR1G, POLR3C, BCL9L,
MCEMP1, PRR27, G3BP2, LKAAEAR1, TMEM94, SVBP, CD86, ZNF518A, PTPRN2, SMIM10, SLC9B1, SH3BP5L, DPF1, CHN2, CNR1, PDE6B, TEAD3, CFAP221, RGR, SLC35D1, SNX30, IL15RA, LMOD1, SRFBP1, KCNN1,
NDUFA7, ASNS, BAAT, COA6, RAB6A, RNF34, RGS10, PAH, PLIN2, MAP3K6, ARHGAP45, KLC1, IL40, REEP2, RASL12, NPR1, SMLR1, CIAO2A, EFL1, ZDHHC11, INTS6L, CYFIP1, ZCCHC10, SLC25A24, MPPE1,
USP39, HEBP2, SLC46A3, YPEL3, SKIC2, CENPE, ZNHIT2, CTU2, ACTC1, NMB, MBP, REEP5, HSBP1L1, ADORA1, TSKS, AADACL2, RPL24, CELSR3, CDC20, NKD2, TMEM209, SEC13, UPF3B, KANK4, POTEF,
OLFM3, CXCL2, IL17RE, CACNA1D, LHX5, CFAP210, PIGM, CHST5, RYBP, FAM178B, DTX3, HEATR1, UBTD2, TMEM143, WDR89, FAP, FSTL1, GJB7, HBEGF, CNOT7, POGLUT1, CCDC9B, PLAU, PLAA, PARVG,
ADHFE1, DHODH, RASGRP1, SLC25A23, ZNF594, PLA2G2C, PAQR8, IL17C, SDC2, CDKL5, ERO1A, COMMD9, EMP2, CTPS1, SPATS2, PPIL1, PNMA3, PDS5B, TGOLN2, MKS1, SLC26A4, FBXL12, GFM2, RALA, PCDHGB7,
MYH9, NUTM1, ZNF513, KIAA0825, FRRS1, FOXK2, KCTD3, UNC13A, EIF4E3, CX3CL1, SLAIN1, RECQL4, CRTC3, EBF1, VANGL1, SMIM15, AK9, VPS52, SURF6, DARS2, KMT2C, GPC6, ADGRG7, ELMOD1, INTS14,
ZZZ3, CFAP418, SGSM3, KIAA0753, CYP39A1, VGLL2, STX2, ZCRB1, DLEC1, CAAP1, SRC, FAM186A, RASGRP4, SETDB2, FANCB, SLC49A4, MOB1A, KRABD4, EMC8, CDH1, CIAPIN1, RHPN1, STK10, SUPT7L, RMDN1,
TRAF5, ARC, FBXO3, GCGR, KCTD17, ANKRD13A, MBL2, PIK3R4, PNPO, ERMARD, SEC61B, SLC6A12, NMU, NDUFA1, PRPS2, GATAD1, EMC9, CDHR5, TUBA8, KLHL3, DNASE1L3, TUT4, BPIFA2, CAPNS1, MAGEB1,
ZNF260, CDK1, NEMP2, FCRLB, E2F8, PRR3, PCCA, ANLN, CATSPERG, RAE1, MASP2, SLC16A3, GMEB1, ARHGAP27, PGAM2, GSPT1, TRIM24, SMARCA1, TRIM23, GPR52, TDO2, ZBTB20, SLC25A13, SIRAL2, ZNF609,
RCCD1, UBR2, NCR3, PLEKHO2, ACOX1, PPP3CB, AOC1, ZKSCAN2, UTRN, RAD52, EDAR, EEF1AKMT4-ECE2, POLR1H, CDC45, CT83, RMI1, PMVK, TIMM21, GYG1, ABCA4, SHC2, POU2AF1, GMEB2, PID1, ROR1,
TCEA2, CFAP184, KPNA3, TARS3, ARHGEF16, MORC2, MICB, CDC27, EGFLAM, TBC1D10B, C8B, LURAP1L, BORCS7, VPS13C, PAIP2B, ACADVL, CCDC127, TIAM2, CCL15, CBX3, SCAPER, TMEM52B, POMC, MALSU1, SYF2,
SMAD7, PTPRO, LEP, CD48, ALS2, PRDX3, HAAO, UBAP1, NTNG2, KCNT2, CATSPERE, UBXN11, GPN3, SLC16A6, MTX2, KCNH6, LAMP3, LIN28A, INTS10, WWTR1, FAM168A, MAPRE2, ABCB11, HOXB3, HSPA1L,
CCT7, TMEM82, AHRR, SMG6, PRXL2B, SYT10, DCBLD1, NALF2, TYRO3, LATS1, ATF3, CDC42BPG, SEC24D, CALN1, PPP2R5B, PEX11G, COPA, CISH, TMEM120A, ZSWIM5, PCDHAC2, SYCN, ADD3, PGGT1B, GABRP,
SLC1A6, ZNF850, PARP9, FKBP5, TRAJ27, MAP4K3, STAG1, ASIC2, ARHGAP29, SLC39A13, COL10A1, CCDC110, HEY1, GCSAM, BKGD, PTEN, ATL3, HIRA, PLD2, CHORDC1, ANKRD9, MFAP5, SOAT1, OSBPL11, P2RY10,
ZRANB3, PPP1R15A, TTPA, TIMM13, TSR2, USP37, CTTN, KIF13A, ESD, WFDC5, RRP1B, TMEM69, GNG4, MFSD11, POT1, IL20RB, SHPRH, NRBP2, SINHCAF, POLR3H, GEMIN7, PTRHD1, MCUB, BMERB1, LETM1,
FAM107B, FURIN, LGALS3BP, PHLDA2, HYAL2, DNASE1L1, RNF24, DAXX, ACAN, S100A10, ZNF689, TBL2, ZNF569, WDR93, MCM4, PHF20L1, EMB, CBLN1, PMEL, DNAJC7, RPRML, FAM3C, TMBIM1, POMT1, TRIM41,
SPTBN4, SRF, PDE4A, PRDM14, PSPH, FOXK1, AMBRA1, GIPC3, MDH1B, ZC3H13, C4orf36, EIF4ENIF1, POGZ, PHTF2, RYR2, SAP30BP, TMEM43, CASTOR2, TMEM192, CRADD, SLC41A2, ZC3H12A, FKBP4, ACADS, FAM187A,
MYBPC2, SAP130, ETAA1, DCAF13, IL6, SLC35B1, KRCC1, P2RY1, RILPL1, EEIG2, CSTB, TAF13, NIFK, PDE7A, CIPC, FGG, ZNF14, ARID3B, USP21, AXL, LONP2, ATP13A1, NDST3, ZFHX4, GID4,
BAZ1A, SND1, CNTROB, PABPC4, PARP4, GPR21, SAMD8, NIPA2, POLR1B, TMEM220, IL5RA, CREB3, XKR4, EIF2B3, TMEM191C, GIT2, SPTLC1, MPRIP, ETFB, LAPTM5, ADAMTS10, F10, NABP2, CSTF2T, ZNF527,
MDS2, ARHGAP42, SLX4IP, DNASE2, USP27X, OAZ3, TIPRL, CFAP300, APLNR, EXOSC10, ZNF598, ZFR, HBB, LIN7C, CX3CR1, AIPL1, BLNK, FOSL2, OCM, TNFRSF11B, HIC1, KRTCAP2, QPRT, DPY19L2, ELAVL3,
FPGS, BSX, SHISA6, LAMB3, ZNF500, TTLL3, TMEM97, SAMD13, ABCD3, FBXO46, KIAA0319, CEP44, C18orf21, CCNY, CLCNKA, CCDC126, XRCC6, PIWIL2, ZNF410, SLC71A2, TGFB1, TINF2, MDN1, C2CD5, ZNF92,
DIPK1A, SCN7A, SLC4A1AP, GALK2, GPR180, CCDC102A, TRIP13, GARIN1A, SHROOM2, EIF5A, ZSCAN12, IRGM, ADGRG3, F12, GLCCI1, MEFV, RNLS, BMPR1B, TMEM105, SETD6, DHRS7C, PDRG1, PCDH17, HFM1, DNAI2,
HNRNPUL2, KBTBD6, TNXB, GLIPR1L2, GPR162, TRIL, CLIP4, ZBED11, EFTUD2, DNALI1, AMER2, OXNAD1, CLCN7, TRAPPC2, ANKIB1, CGB2, RPS27L, STIP1, MED27, SCYL3, ATP6V0E1, OTUD4, LRRC61, PPP2R3C, MET,
PTER, CYCS, SRSF3, CCP110, PRKX, ZNF473, PAQR6, CBLB, H2BC4, BRME1, CERT1, NOL7, TRAJ6, TBC1D9, SNUPN, OSBPL3, TEF, EPHX3, CEP57L1, FAM177A1, SRR, EPS8, CALCB, RAB11FIP4, POLG2,
SS18, TUFT1, BCL2L2, NSUN2, WIZ, LARP6, GPX8, HFE, ACAD10, RAET1L, DUSP11, LILRB4, MRPS33, TET2, ARHGDIA, TAF6L, CABIN1, LST1, MAN1A2, BTBD3, DNER, C2orf81, CYFIP2, LCP2, CYTH1,
WASHC3, CCDC124, ANGEL1, UTP18, QRSL1, RPLP2, CALCRL, AGMAT, TMEM145, HS3ST2, SPRED1, AP3D1, ZNRF3, C12orf43, ERN2, RTN4RL2, MRPS27, KCNT1, PRPF40B, ARAF, TSN, GTF2H1, TTBK2, PGC, PCDHGB6,
SH3PXD2A, C1orf159, PRKCI, LAMTOR1, MRAP2, GLG1, MRPL1, ZNF708, DCLRE1A, METTL2B, CCDC158, ACSL3, ELL2, SULT1C2, WRNIP1, CCSER2, FAM222B, MBNL2, KLHDC4, AGO3, PIK3R6, DIRAS3, LMNA, VANGL2, LOXL2,
TMEM214, RFX5, PWWP2B, SMC3, HAP1, LSMEM1, MCF2L2, MT1E, IFNAR1, SYP, MYOCD, FLCN, ADAMTSL3, SRM, STK32C, TRIQK, GLRX3, GNPDA1, PRKAA2, FCHSD2, FOXD3, MTR, IL12B, CRYBG3, CTSZ,
CYB5R3, STARD3NL, GPR160, HPX, LRRC8E, ELL, RDX, H2AC14, LRRC43, CHRNB2, MTBP, ZNF699, NEMF, ZFP90, ATP7B, NUP98, CCNDBP1, PSMA6, NAPA, AKAIN1, C12orf56, LYST, VAX2, SLC45A3, HOXA13,
ITIH3, SSX2IP, CPD, SPN, TRAJ7, KIF13B, ARF4, GYPC, KIN, PPM1A, NCMAP, LBH, MSRA, HEXD, KLF13, PIGL, TMED5, RNASEH1, POP4, SH3D19, CYYR1, PNPLA5, CHAF1B, INS-IGF2, RIC3,
PFDN4, SSTR5, SDF2L1, MAP3K7CL, TCEA1, PASD1, DOP1B, GCKR, ESYT2, RPL23A, ZNF710, TSPAN9, DIS3, MRPL54, SRSF10, ITM2C, KHDRBS2, C1QL1, DUSP19, GPC3, USP20, DOK3, CRYL1, BMI1, PPP6C,
GRID2, ZBTB12, PPP2R1B, GGA3, SENP6, PSAT1, PCDHGC4, PITX1, RNF151, ZCCHC17, STMN3, ADCY5, LYRM1, DNAAF11, LSM3, SH2D3A, PRX, SIN3A, LMO2, MUC1, GOLGB1, C11orf21, POLR2L, ETV4, PHYHD1,
NEURL3, ANKRD37, SAE1, MAP3K13, DHX9, PPP1R37, ASIC4, NMNAT3, SLC16A2, DAPP1, NAXD, EOLA1, IMPDH2, TMCC1, PLXNA4, PHACTR2, LRBA, PHACTR4, S1PR5, DHX36, IREB2, SPATA22, GPR141, GALNT13, TSPYL5,
HAGHL, UQCC4, SLC12A8, ISM2, KLHL22, KCNA2, FOLR2, C4orf33, SASH3, UBE2D4, ZNF616, MEA1, TIMM23B, PDHA1, CLPB, ELOF1, FBXO31, KCNMB4, DACH2, CLCN2, SMARCA2, DNAAF1, MKKS, GALNT1, KLHL2,
MSC, GTPBP3, OTUD3, ANKRD31, SEPTIN5, HOXC10, SPTA1, PIGZ, PIK3CG, NOVA2, QRICH1, ERCC8, MTCP1, BZW2, SIX4, ATOSB, G2E3, FES, ERC1, PPP1R42, ISCA1, TAP2, KCND1, PPA2, KMO,
CAV1, DERPC, C1QTNF1, NEK5, PLEKHG4, CCDC169, TMC6, CBR3, ATP5F1A, EFNA2, LOC645967, HNRNPA3, SPHK1, P2RX5, HOXC12, DIP2B, MAGEA12, BRD3, ZDHHC1, DPPA4, DRC4, SIVA1, DNAH14, ZNRF2, RFT1,
IL6R, PCYOX1, P4HB, ZMYM6, RAB2A, PGRMC1, NINL, PLOD2, ZNF354A, ST8SIA1, CHRD, HNRNPR, LINGO1, ARID2, AADAT, MACROH2A2, FAM50B, RHOQ, CCDC62, ZNF454, METAP1, C19orf84, SMCHD1, TBC1D10A, JAZF1,
YY1AP1, DEFB1, MST1R, ZNF93, ZFP82, IFITM3, FGF9, ZC3H14, NDUFV3, LUZP2, DUOX1, GPX7, SLC31A1, HTRA2, PKHD1L1, ZNF821, C17orf113, PEMT, TTLL12, RALGAPB, EAPP, FANCE, HSPA9, PAFAH1B3, CD7,
ZNF749, PRPF8, JUP, JUN, NDUFS2, RNF222, NIBAN2, RHO, BAG5, CDCA3, LIN52, RBCK1, IGLV2-14, CST11, DSCR4, ADAM32, POP7, GLRA1, HHEX, NAGS, ZNF524, CDK2AP1, PSMA1, NLGN4Y, CYBRD1,
ORC2, DUSP16, POLR2B, TRIM61, CLEC2B, ZNRD2, TMA16, PRKG1, FADS2, NPDC1, HROB, RHBDF2, LAMA5, NQO1, NCBP2AS2, PIGA, TOMM20L, ADD2, LRRC10B, UBA5, TREX1, PROM2, ORC4, SPARC, KLHL35,
ZNF837, HLA-DRA, NHLRC3, CRACD, ARL2, COPG1, GATA4, GPI, OXLD1, MYEF2, CCM2, DRAXIN, SLFN13, UAP1L1, PWWP3A, LCK, EP300, SLBP, NFRKB, SMAD4, HMBOX1, CBLN3, TBL1Y, MAGEA1, MTHFD1L,
ST18, PALS1, LITAF, ATXN7, UXT, LMO4, TST, PCSK1N, TMEM268, GNA14, NCAPH2, BIRC5, TSC22D3, CEP170B, DALRD3, PAFAH1B1, PMCH, C22orf39, GAL3ST2, RPP40, FIBCD1, KRAS, DNMT3B, FAM185A, CLCA1,
SNRK, OGFRL1, CALM1, TAF3, ZNF474, PRIM1, MRPS26, CKS2, DPH1, GSPT2, ZNF175, ZNF460, GOLGA3, FXR2, LRP5, ABCG1, MDC1, GNB5, OCC1, ULBP3, PPP1R3F, PGLS, GRM5, IDH3G, CBR4,
FAM162B, PTBP1, SDC3, CDC42BPA, FBXO11, ATP6V1A, MYOM1, MTERF2, LOC102724594, CEP250, GAS1, KLRG2, ADIPOR1, ARFGEF3, ELFN1, IMPA1, EWSR1, PDE6D, C6orf132, FGGY, RPL9, ARFRP1, ISM1, MBD6, CHI3L2,
GDF5, MYO5A, CHL1, BRD10, RTEL1, UPK2, OGFOD1, HIP1, SOS2, MYCBPAP, PRMT9, LRRC46, TFAP2E, NBN, MICOS13, MFAP3, RAB39B, POPDC2, RND2, SHARPIN, CXorf65, GHDC, AIF1L, GPR87, REXO4,
DMPK, PCOLCE2, AP1G1, IER3, KIF6, CFAP298-TCP10L, ELAPOR1, DCTN2, KLHDC3, PCDHB9, FZD9, COX4I1, PCDH8, SPOUT1, UBE2G1, ASXL1, CCNF, PTGFR, RIPPLY3, NDUFS5, ZNF160, LRRC56, ZNF90, PDE12, ZNF589,
HECTD2, KANSL3, ASTL, EIF5B, SECTM1, KRT10, OAS1, RRAS2, CYP4F11, CWC25, AK7, TECR, PABIR2, RAD9A, SELP, CFAP299, STAT2, RAB5C, BRAT1, EXOSC4, BMPR1A, ZFYVE28, MT3, STX4, CYTL1,
MARCHF1, NBEAL1, FASN, DDX24, FOXM1, ZMYM1, USP9X, RRP8, NEO1, SESN2, DNAL1, CNOT2, STAT5B, LARP1, ADM, RBP5, DDX31, TIGD2, ERGIC1, STX17, WASF2, ZNF233, CNNM3, ACTR6, UBE2Z,
MBOAT2, IRAG2, CADM2, CGN, KRABD5, SERPINB5, CDC34, ATP2A1, IFI6, CEP120, VAV1, KCNA7, S100A16, NCEH1, ZNF726, ZNF711, TLE2, PPP1R14B, CHRDL2, ARIH1, PNKP, METTL5, CRACR2A, EGFL7, MSRB3,
MAGEB2, EEF1E1, RSBN1, GRM3, ERLIN2, BMPR2, BNC2, RAB1A, ARHGAP10, TBL1XR1, CLK3, MBIP, WAC, KCNK13, GARIN5A, TMEM59L, XPNPEP3, TRGV1, MNS1, HOMER2, RPS26, ABHD16A, CAPN2, LAMTOR4, IL17REL,
DUSP4, EXOSC6, IGSF10, ERVK3-1, TCP10L, DNM2, DUS3L, CLUH, ZBTB45, KCNC2, GTSE1, CALB1, SEL1L, IBA57, CPNE9, KNL1, LRRC15, TGIF1, ZNF559, GARNL3, PDGFD, ZFP69B, GJB4, CTSF, SIGLEC6,
ARHGDIB, PSMG2, GLRX5, GTF2H3, CLDN2, ANO9, NDUFB4, MGRN1, ATN1, SLC23A3, TMEFF1, FILIP1, DNAJB12, ACTB, PDCD1LG2, LMAN2, ARF5, MFSD2A, ENOX2, BABAM2, BLTP1, KLHDC8B, EDEM1, TBC1D10C, MAP2K3,
INTS2, GFI1B, E2F2, APOL6, ZNF408, TULP4, ZNF205, CSRNP1, OPRK1, RIOK3, TSEN34, DHDDS, ITGA4, CIT, PSMC6, THUMPD1, WDR11, PEA15, KPNA7, RABL3, POLG, WWP1, GNPDA2, LDLR, DCPS,
ADAM10, SEPTIN7, ZNF385D, FAM228A, SUCLG2, ZBED1, IFI27L2, VARS1, LONRF1, LDLRAD4, ANKRD29, ZNF680, ZNF404, E2F3, TTYH1, CPLX1, COMMD3-BMI1, PRTFDC1, CCDC32, COL7A1, FKBP10, CRTAC1, SMOC1, SYT4, KIF2A,
TULP1, CCDC191, HSPA8, NPTX1, LBHD1, NFKBIA, PRR29, STMP1, RAB11FIP3, AIP, UGT2A3, ZNF100, CUL4A, CD3D, RAP1B, CCNQ, NOL10, CSNK2A1, ZNF562, MCFD2, ARHGEF28, CD81, THAP5, ADAMTS18, CDCA2,
ANKRD6, SNX14, GPR19, KIAA0040, PDE4C, SELENON, TMEM102, ULK2, SPR, GLRX2, ATP10A, SYDE2, SPTSSA, CLDN6, SLC66A2, PDGFRB, CUX1, MRPL24, C19orf73, STYXL1, HCLS1, DNPEP, C1QTNF9B, VCP, SSU72,
OGDH, ZNF296, FMN1, CEL, SEPHS2, IMPG1, POFUT1, CRIM1, VAPB, EDN1, C1orf122, AADACL3, ZNF485, PIAS4, ADGRG1, EDEM3, DNAJA3, OGDHL, ATG10, SFSWAP, KIF7, SMAGP, SRARP, INPP4B, EXO1,
PPP2R2D, SRCAP, PRDX2, ZKSCAN1, PRICKLE1, LMAN2L, CRIP3, ZC3H11D, IQCJ-SCHIP1, SBK2, TRIB2, CAMK1G, MRPS9, DDX50, SYNGAP1, SHMT1, CDC16, EVPL, SH2D1A, SYK, KANTR, PALM3, NFE2L3, POLR2K, C19orf47,
RGS17, DCLRE1C, PAPOLG, TVP23C, PANK1, CCNT2, CAV2, FAM184B, EXOC6B, TRMT10C, CCL26, ATAT1, UNC93B1, SECISBP2L, RELA, C2CD4B, PYM1, TOR1B, WHRN, ZBTB11, TSGA10IP, MAP2K1, RPL26L1, ASS1, ABCC3,
VTI1B, GRHL3, CACNA1G, TMEM8B, ACKR2, RNF32, SRD5A1, PTPRJ, ALOX5AP, CEACAM21, LGALS13, SOST, RSPH6A, RASEF, VPS51, PPP1R3A, SLC7A7, SIKE1, RNASEH2B, GAP43, APBB3, KISS1, MDP1, FAM50A, TTYH2,
SLC4A8, PCDH12, PPP4R1, CASP1, PMEPA1, ABHD3, PHKB, OCEL1, PUS7L, PEX16, CCT6A, PINX1, BMAL2, RDH5, HPD, SAMTOR, PEX3, GGNBP2, LUZP1, SDC4, ZNF180, SELENOW, AIG1, KIAA1191, PPP2R5A,
DNAH9, NCOA5, FSTL5, ELF2, CLEC4M, GUCD1, KLHL8, NAT16, OTULINL, CSRP1, CD93, GGACT, RHNO1, ARID4A, PDZRN3, CFAP107, STRIP2, MIER3, MFSD2B, NME6, SPAG6, TOR3A, ABCB10, STMN2, GLIS1,
ZNF35, SPACDR, CEP41, LIPT2, RASSF4, SUN5, CDK5RAP2, TPGS1, ABL1, S1PR3, TRIM14, MBD2, RAB3GAP2, FOXO1, BCAM, YME1L1, MCM2, TIGIT, RCBTB2, ENPP2, DYNC1I1, GFI1, SLC28A1, HAPLN3, TMEM167A,
RAPGEF4, CEPT1, SIRT2, NUDT1, INTS1, HSD17B4, RAD18, CLEC4C, PCGF6, TAF1B, NR1D2, CCDC71, ZNF585B, PCSK4, RIPK4, PSMC2, UQCRQ, MBNL3, MX1, CCDC178, ADGRL1, NME9, LRRC36, ME1, GPR137,
GLP1R, MATCAP2, CD302, STRADA, AANAT, TRPC7, GOLGA8A, DCAF7, AP5M1, SYCE3, DDX42, PCF11, KCNN4, TMEM127, BCAT1, RHOV, RAB43, NXPH1, EPHX2, PSMA2, DLG4, EREG, SULT1A2, GZMM, PLEKHA1,
FAM110C, CT55, GADL1, TNIK, MIER1, ACTL8, MPND, KDM5A, SHCBP1, RAP2A, SCMH1, MED14, HIKESHI, RGS1, CSGALNACT2, HDAC5, C19orf85, LRRC25, FASTK, CLDN4, NXNL2, ZXDB, DEPDC5, SLC25A32, NFATC1,
GAPVD1, CAPRIN2, PDHX, NUDT21, NARS1, TOMM7, LY9, SLC16A9, UBE2D1, SAT2, TRAFD1, CMTM6, IDH2, THG1L, CHML, TTC39A, PIK3CA, PDLIM5, LIAT1, SLC2A10, SERPINB9, SBF2, TMEM151A, GOLGA5, ELOC,
C2orf72, PGBD3, NGLY1, CHST3, HERPUD1, PABPN1, TSPAN5, MAPK12, ZNF581, LIPA, RACK1, CD72, NAALAD2, GTF3C6, DNAJB2, ERI2, FEZ1, PHYH, TMEM233, OARD1, TSNAX-DISC1, RASA3, AGAP1, FHOD3, STARD3,
TMEM95, RFFL, CNIH1, AACS, PLP2, PACS1, CDK5, FLAD1, WASL, NR2F6, SLC43A2, ARG2, FXYD5, ASPSCR1, SLC35F3, TUBAL3, CEP20, ANKHD1-EIF4EBP3, KCNJ18, CTNNA1, ATP1B2, STARD7, NPY2R, MPHOSPH6, SORCS1,
HYCC1, TNPO2

Transcription factor: TBP (TATA-box binding protein)
